Regulator of G-protein signaling 4 (RGS4)
Therapeutic Target Database, literature-reported target

Gene: RGS4
Synonyms: RGP4
Function: Activity on G(z)-alpha is inhibited by phosphorylation of the G-protein. Activity on G(z)-alpha and G(i)-alpha-1 is inhibited by palmitoylation of the G-protein. Inhibits signal transduction by increasing the GTPase activity of G protein alpha subunits thereby driving them into their inactive GDP-bound form.

Drugs by highest clinical status
Investigative: thiadiazolidinone (TDZD) deriv. 6 (inhibitor); CCG-50014 (inhibitor); RGS4 inhibitor 13 (inhibitor)
